regulation of store-operated calcium entry
Homo sapiens, Harmonizome dataset GO Biological Process Annotations 2023

Any process that modulates the frequency, rate or extent of store-operated calcium entry. (Gene Ontology, GO_2001256)

Link: http://amigo.geneontology.org/amigo/term/GO_2001256
Set type: biological process
Association: gene-biological process associations from curated gene annotations
Measurement: association by literature curation

Genes (10):
- CASQ1 (calsequestrin 1)
- CD84 (CD84 molecule)
- EFHB (EF-hand domain family member B)
- GRAMD2A (GRAM domain containing 2A)
- HOMER1 (homer scaffold protein 1)
- HOMER2 (homer scaffold protein 2)
- HOMER3 (homer scaffold protein 3)
- SARAF (store-operated calcium entry associated regulatory factor)
- SLC8B1 (solute carrier family 8 member B1)
- STIM1 (stromal interaction molecule 1)
